GO Molecular Function 2018
Organism: Saccharomyces cerevisiae
Source: YeastEnrichr
Each entry lists genes annotated to a Gene Ontology molecular function.

ribosomal large subunit binding (GO:0043023): RKR1, TIF6, BUD20, NMD3, RQC2, RRF1
copper ion transmembrane transporter activity (GO:0005375): CTR1, CCC2, PIC2, FET4, CTR3, CTR2
polyubiquitin modification-dependent protein binding (GO:0031593): CDC48, RPN10, RAD23, UFD1, MDY2
aromatic amino acid transmembrane transporter activity (GO:0015173): AVT6, AVT7, AVT4, AVT5, AVT3, TAT2, AVT1
dolichyl-diphosphooligosaccharide-protein glycotransferase activity (GO:0004579): OST6, WBP1, SWP1, OST1, OST4, OST3, STT3
lysophospholipase activity (GO:0004622): NTE1, PLB3, LPL1, PLB2, PLB1
GTPase binding (GO:0051020): SEC12, VPS41, VPS8, BCH1, SED4, RUD3, CHS5
L-glutamate transmembrane transporter activity (GO:0005313): ODC1, ODC2, AVT6, DIP5, AVT7, AVT5, AGC1
L-aspartate transmembrane transporter activity (GO:0015183): ODC1, ODC2, AVT6, DIP5, AGC1
oxidoreductase activity, acting on NAD(P)H, heme protein as acceptor (GO:0016653): MCR1, NCP1, CBR1, MET10, YAH1, COX15, PGA3, TAH18
proteasome-activating ATPase activity (GO:0036402): RPT5, RPT6, RPT3, RPT4, RPT1, RPT2
flap-structured DNA binding (GO:0070336): SAW1, VTS1, CCE1, MRS1, MPH1
peptidase activator activity (GO:0016504): PUP3, BLM10, PRE1, RPN13, BRO1
RNA cap binding (GO:0000339): CDC33, CBC2, DCS2, DCS1, STO1, LSM1
magnesium ion binding (GO:0000287): SER2, ECM31, YKL033W-A, MSH2, PRY1, CDC123, DUT1
cystathionine gamma-synthase activity (GO:0003962): YML082W, YHR112C, STR2, CYS3, HSU1
lysophospholipid acyltransferase activity (GO:0071617): LOA1, ICT1, GPC1, TGL5, TGL4, TGL3
ubiquitin-ubiquitin ligase activity (GO:0034450): YNR068C, BUL2, HUL5, BUL1, UFD2, BSC5
ubiquitin conjugating enzyme binding (GO:0031624): HEL1, IPA1, ITT1, DON1, DCN1, CUE5
phospholipase A2 activity (GO:0004623): ICT1, SPO1, PLB3, CLD1, TGL4, PLB2, ECM18, PLB1
cysteine-type endopeptidase activity (GO:0004197): MCA1, RIM13, RCE1, UBP15, ESP1
G-protein beta/gamma-subunit complex binding (GO:0031683): AKR1, PLP2, GPA2, PLP1, GPA1, DSE1
antiporter activity (GO:0015297): DIC1, CRC1, SFC1, ORT1, AGC1, ARR3
tRNA (guanine) methyltransferase activity (GO:0016423): TRM5, TRM3, TRM1, TRM11, TRM10, TRM112, TRM82, TRM8
ubiquinone binding (GO:0048039): COQ10, SHH4, POR1, SHH3, CIR2, SDH4, TIM18, SDH3
H4 histone acetyltransferase activity (GO:0010485): HAT1, NAT4, SAS2, SAS3, ESA1
ion transmembrane transporter activity (GO:0015075): TRK2, YVC1, TRK1, BOR1, QDR2, OXA1, YCT1
oligosaccharyl transferase activity (GO:0004576): OST6, WBP1, SWP1, OST1, OST4, OST3, STT3
azole transmembrane transporter activity (GO:1901474): THI7, AVT6, AZR1, AVT7, AVT5
oligopeptide transmembrane transporter activity (GO:0035673): PTR2, OPT1, MDL2, YGL114W, DAL5, OPT2, MDL1
protein-cysteine S-palmitoyltransferase activity (GO:0019706): SHR5, PFA3, ERF2, SWF1, PFA5, PFA4
fructokinase activity (GO:0008865): EMI2, HXK2, HXK1, NGK1, GLK1
carbohydrate kinase activity (GO:0019200): YDR109C, GAL3, RBK1, HXK2, HXK1, XKS1, GAL1
anion:anion antiporter activity (GO:0015301): AAC3, YPR003C, AAC1, SAL1, PET9
nucleotidyltransferase activity (GO:0016779): CCA1, AIM22, SUA5, HNT3, UGP1, UBA4, REV1
mannokinase activity (GO:0019158): EMI2, HXK2, HXK1, NGK1, GLK1
oxidoreductase activity, acting on paired donors, with incorporation or reduction of molecular oxygen, NAD(P)H as one donor, and incorporation of one atom of oxygen (GO:0016709): NCP1, BNA4, ERG1, MET10, FMO1, ERG25, TAH18
RNA polymerase II transcription coactivator activity (GO:0001105): CSE2, GAL11, SWI6, SRB2, DAL81, URC2, MED6
sugar-phosphatase activity (GO:0050308): PFK27, DOG1, DOG2, YLR345W, GPP1, GPP2, FBP1, FBP26
alpha-amylase activity (GO:0004556): IMA1, MAL12, IMA4, IMA5, IMA2, IMA3, MAL32
